Organism: Rattus norvegicus
Source: Gene Ontology annotations
Aspect: biological process
Evidence codes: IMP mutant phenotype; ISO sequence orthology; ISS sequence or structural similarity

Genes annotated directly (4):
- Ccr2 (C-C motif chemokine receptor 2): involved in, ISS; ISO
- Jaml (junction adhesion molecule like): involved in, ISO
- Pecam1 (platelet and endothelial cell adhesion molecule 1): involved in, ISO
- Sirpa (signal-regulatory protein alpha): involved in, IMP (part of cellular response to interleukin-1; part of cellular response to type II interferon) PMID:12023387

GO term: monocyte extravasation
The migration of a monocyte from the blood vessels into the surrounding tissue.
Identifier: GO:0035696
Parent terms: is a cellular extravasation; is a mononuclear cell migration; is a myeloid leukocyte migration
